# dissociated hepatocytes

Organism: Mus musculus
Source: Mouse Genome Informatics, Mammalian Phenotype annotations of single-gene genotypes

disorganization of cohesive hepatocyte structure

Genes whose perturbation gives this phenotype (5):
- Ikbkb (inhibitor of kappaB kinase beta): Ikbkb<tm1Ver>/Ikbkb<tm1Ver> PMID:10195897
- Jun (Jun proto-oncogene, AP-1 transcription factor subunit): Jun<tm1Wag>/Jun<tm1Wag> PMID:8371760
- Pkd1 (polycystin 1, transient receptor potential channel interacting): Pkd1<tm1Jzh>/Pkd1<+> PMID:9988265
- Rb1cc1 (RB1-inducible coiled-coil 1): Rb1cc1<tm1.2Guan>/Rb1cc1<tm1.2Guan> PMID:17015619
- Hgf (hepatocyte growth factor): Hgf<tm1Cbm>/Hgf<tm1Cbm> PMID:7854452

Identifier: MP:0000608
Synonyms: dissociation of liver parenchymal cells
Parent terms: is a abnormal hepatocyte morphology
